Module: M3.1 Cell cycle
Species: Homo sapiens
Database: BloodGen3 blood transcription modules
Module aggregate: A29
Method: co-expression across 16 blood transcriptome conditions

Genes (106):
- ALPP (alkaline phosphatase, placental)
- ANKRD30B (ankyrin repeat domain 30B)
- ARL16 (ARF like GTPase 16)
- BCYRN1 (brain cytoplasmic RNA 1)
- BLOC1S6 (biogenesis of lysosomal organelles complex 1 subunit 6)
- BLZF1 (basic leucine zipper nuclear factor 1)
- CCBE1 (collagen and calcium binding EGF domains 1)
- CFAP74 (cilia and flagella associated protein 74)
- CMKLR2 (chemerin chemokine-like receptor 2)
- CSF2RA (colony stimulating factor 2 receptor subunit alpha)
- CYCSP55 (CYCS pseudogene 55)
- DCLRE1C (DNA cross-link repair 1C)
- DDX51 (DEAD-box helicase 51)
- DENR (density regulated re-initiation and release factor)
- DMC1 (DNA meiotic recombinase 1)
- DTWD2 (DTW motif tRNA-uridine aminocarboxypropyltransferase 2)
- DUXAP3 (double homeobox A pseudogene 3)
- EIF2AK4 (eukaryotic translation initiation factor 2 alpha kinase 4)
- ERCC6L2-AS1 (ERCC6L2 antisense RNA 1)
- EVI5 (ecotropic viral integration site 5)
- EXO5 (exonuclease 5)
- FLJ38717
- FLJ44124
- FMC1 (formation of mitochondrial complex V assembly factor 1)
- GALNT3 (polypeptide N-acetylgalactosaminyltransferase 3)
- GSTTP2 (glutathione S-transferase theta pseudogene 2)
- HACD4 (3-hydroxyacyl-CoA dehydratase 4)
- HAUS2 (HAUS augmin like complex subunit 2)
- HNRNPU (heterogeneous nuclear ribonucleoprotein U)
- HYKK (hydroxylysine kinase)
- HYPK (huntingtin interacting protein K)
- ICA1 (islet cell autoantigen 1)
- ICA1L (islet cell autoantigen 1 like)
- IL10 (interleukin 10)
- IL17RD (interleukin 17 receptor D)
- JHY (junctional cadherin complex regulator)
- LEP (leptin)
- LMOD3 (leiomodin 3)
- LOC440157
- LOC643882
- LOC644250
- LOC644852
- LOC648852
- LOC653829
- MAGT1 (magnesium transporter 1)
- HS.163752
- HS.542993
- HS.562875
- HS.571741
- HS.576072
- MBTD1 (mbt domain containing 1)
- MCM8 (minichromosome maintenance 8 homologous recombination repair factor)
- MCMDC2 (minichromosome maintenance domain containing 2)
- MIGA1 (mitoguardin 1)
- MYO3B (myosin IIIB)
- N4BP2 (NEDD4 binding protein 2)
- NDUFAF7 (NADH:ubiquinone oxidoreductase complex assembly factor 7)
- NLRP8 (NLR family pyrin domain containing 8)
- NUBPL (NUBP iron-sulfur cluster assembly factor, mitochondrial)
- OCIAD1 (OCIA domain containing 1)
- PCDHB19P (protocadherin beta 19 pseudogene)
- PCDHB9 (protocadherin beta 9)
- PHAX (phosphorylated adaptor for RNA export)
- PIP4K2B (phosphatidylinositol-5-phosphate 4-kinase type 2 beta)
- PLA2G2D (phospholipase A2 group IID)
- PLIN5 (perilipin 5)
- POLR2J4 (RNA polymerase II subunit J4 (pseudogene))
- PPA2 (inorganic pyrophosphatase 2)
- PPM1K (protein phosphatase, Mg2+/Mn2+ dependent 1K)
- PTGR2 (prostaglandin reductase 2)
- PTP4A2 (protein tyrosine phosphatase 4A2)
- RAX2 (retina and anterior neural fold homeobox 2)
- RHBDL2 (rhomboid like 2)
- SLC25A20 (solute carrier family 25 member 20)
- SLC25A51 (solute carrier family 25 member 51)
- SLC35E1 (solute carrier family 35 member E1)
- SLC4A5 (solute carrier family 4 member 5)
- SLC5A8 (solute carrier family 5 member 8)
- SNAPC1 (small nuclear RNA activating complex polypeptide 1)
- SPTLC1 (serine palmitoyltransferase long chain base subunit 1)
- SSTR2 (somatostatin receptor 2)
- STRIP2 (striatin interacting protein 2)
- SYAP1 (synapse associated protein 1)
- TBC1D32 (TBC1 domain family member 32)
- TCAF2 (TRPM8 channel associated factor 2)
- TDP1 (tyrosyl-DNA phosphodiesterase 1)
- TDRD1 (tudor domain containing 1)
- TMEM267 (transmembrane protein 267)
- TNFSF15 (TNF superfamily member 15)
- TRIM13 (tripartite motif containing 13)
- USP49 (ubiquitin specific peptidase 49)
- VPS41 (VPS41 subunit of HOPS complex)
- WDR74 (WD repeat domain 74)
- XRCC2 (X-ray repair cross complementing 2)
- YRDC (yrdC N6-threonylcarbamoyltransferase domain containing)
- ZNF14 (zinc finger protein 14)
- ZNF223 (zinc finger protein 223)
- ZNF483 (zinc finger protein 483)
- ZNF486 (zinc finger protein 486)
- ZNF557 (zinc finger protein 557)
- ZNF577 (zinc finger protein 577)
- ZNF652 (zinc finger protein 652)
- ZNF669 (zinc finger protein 669)
- ZNF682 (zinc finger protein 682)
- ZNF69 (zinc finger protein 69)
- ZNF786 (zinc finger protein 786)
